Enterovirus B97 excised_polyprotein 1728..2189
Homo sapiens, Enrichr library Virus-Host PPI P-HIPSTer 2020

Set type: human proteins that interact, or are predicted to interact, with a virus or viral protein
Resource: http://phipster.org/

Genes (38):
ACTN1, ALB, APP, BAG3, BRCA1, CD55, CD8A, CDK2, CUL1, CUL3, EGFR, ELAVL1, ESR1, GRB2, HBM, HSPA4, ING2, NPM1, PLEC, PLS3, POU2F1, PRPF40A, RB1, SFN, SNX6,
STAT3, SUMO2, TAP2, TERF2, TP53, UBC, VCP, YWHAB, YWHAE, YWHAG, YWHAH, YWHAQ, YWHAZ
